GO term: D-xylose transmembrane transporter activity
Species: Escherichia coli K-12
Database: Gene Ontology annotations
Description: Enables the transfer of D-xylose from one side of a membrane to the other. D-xylose (the naturally occurring enantiomer is always D-) is a constituent of plant polysaccharides.
Identifier: GO:0015148
Parent terms: is a pentose transmembrane transporter activity
Child terms with annotated genes: D-xylose:proton symporter activity (1); ABC-type D-xylose transporter activity (1)
Aspect: molecular function
Evidence codes: IBA biological aspect of ancestor; IMP mutant phenotype

Genes annotated directly (1):
- xylG (xylose ABC transporter ATP binding subunit): enables, IMP PMID:8581399; IBA

Further genes annotated to more specific terms (1):
xylE
